Calf-predominant weakness-gastrocnemius medialis atrophy-distal myopathy
Homo sapiens, Orphanet rare diseases and associated genes

Identifier: ORPHA:700188
Parent terms: is a Autosomal dominant distal myopathy

Associated genes (1):
- RYR1 (ryanodine receptor 1): disease-causing germline mutation(s), PMID:30842289
